Organism: Rattus norvegicus
Source: Rat Genome Database disease ontology annotations
Evidence codes: ISO sequence orthology; ISS sequence or structural similarity

Genes annotated directly (1):
- Dsg4 (desmoglein 4): ISO from CTD; ISO from OMIM; ISS from MouseDO

Disease: hypotrichosis 6
A hypotrichosis that has material basis in a autosomal recessive mutation of the DSG4 gene on chromosome 18q12.1.
Identifier: DOID:0110703
Synonyms: DSG4-RELATED CONDITION; HTL; HYPT6; LAH; LAH1; localized hypotrichosis, autosomal recessive
Parent terms: is a autosomal recessive disease; is a hypotrichosis
